# positive regulation of neutrophil chemotaxis

Organism: Rattus norvegicus
Source: Gene Ontology annotations
Aspect: biological process
Evidence codes: IDA direct assay; IEA electronic annotation; IMP mutant phenotype; ISO sequence orthology; ISS sequence or structural similarity

Any process that increases the frequency, rate, or extent of neutrophil chemotaxis. Neutrophil chemotaxis is the directed movement of a neutrophil cell, the most numerous polymorphonuclear leukocyte found in the blood, in response to an external stimulus, usually an infection or wounding.

Genes annotated directly (11):
- Ednra (endothelin receptor type A): involved in, IMP PMID:18787779
- Cxcr2 (C-X-C motif chemokine receptor 2): involved in, IMP PMID:23947621
- Cd74 (CD74 molecule): involved in, ISS; ISO
- Sell (selectin L): involved in, IMP PMID:15677732
- C1qbp (complement C1q binding protein): involved in, ISS; IEA; ISO
- Ripor2 (RHO family interacting cell polarization regulator 2): involved in, ISS; ISO
- Il1b (interleukin 1 beta): involved in, IMP PMID:1519663
- Mdk (midkine): involved in, ISS; IEA; ISO
- Dysf (dysferlin): acts upstream of or within, ISO
- Edn1 (endothelin 1): involved in, IDA PMID:18787779
- Lbp (lipopolysaccharide binding protein): acts upstream of or within, ISO

Genes annotated directly: involved in, ISO (12):
Ccl21, C3ar1, Thbs4, Ccl19, Tirap, C5ar1, Dapk2, Dnm1l, Nckap1l, Rac1, Xcl1, Myo1f

Genes annotated directly: involved in, IEA; ISO (7):
Il23a Mospd2 Perp Camk1d Rac2 Ccr7 Mcu

Identifier: GO:0090023
Parent terms: is a positive regulation of granulocyte chemotaxis; is a regulation of neutrophil chemotaxis; is a positive regulation of neutrophil migration
Regulates: positively regulates neutrophil chemotaxis
